microRNA set: Highly expressed in Valve interstitial cell
Species: Mus musculus
Database: miEAA, Cellular miRNAome Highly expressed mature

microRNAs (9):
mmu-miR-125b-5p mmu-miR-100-5p mmu-miR-27a-3p mmu-miR-127-3p mmu-miR-99b-5p mmu-miR-146a-5p mmu-let-7c-5p mmu-miR-21a-5p mmu-miR-22-3p
